abdominal 9 ventral denticle belt
Drosophila melanogaster, FlyBase phenotype annotations (phenotypic class, or the anatomical structure affected)

Ventral denticle belt of larval segment 9.

Identifier: FBbt:00002946
Parent terms: is a abdominal ventral denticle belt; part of larval abdominal segment 9

Genes whose perturbation gives this phenotype (5):
- hry (hairy): hry<VP16.1-268.hs> PMID:9003784
- Abd-B (Abdominal B): Abd-B<iab8-rv185> PMID:3678820; Abd-B<iab8-rv96> PMID:3678820; Abd-B<iab8-rv175> PMID:3678820; 4 more
- odd (odd skipped): odd<2> (larval stage) PMID:3240861
- ftz-f1 (ftz transcription factor 1): ftz-f1<209> PMID:14654217
- trk (trunk): trk<1> PMID:19965758
